GO term: isoleucine transport
Species: Escherichia coli K-12
Database: Gene Ontology annotations
Description: The directed movement of isoleucine, (2R*,3R*)-2-amino-3-methylpentanoic acid, into, out of or within a cell, or between cells, by means of some agent such as a transporter or pore.
Identifier: GO:0015818
Parent terms: is a branched-chain amino acid transport; is a neutral amino acid transport
Child terms with annotated genes: isoleucine transmembrane transport (5)
Aspect: biological process
Evidence codes: IBA biological aspect of ancestor; IMP mutant phenotype

Genes annotated directly (3):
- brnQ (branched chain amino acid transporter BrnQ): acts upstream of or within, IMP PMID:4590465; IMP PMID:4945181 | involved in, IBA
- livJ (branched chain amino acid/phenylalanine ABC transporter periplasmic binding protein): acts upstream of or within, IMP PMID:323236 | involved in, IBA
- livK (L-leucine/L-phenylalanine ABC transporter periplasmic binding protein): involved in, IBA

Further genes annotated to more specific terms (5):
livF, livG, livH, livM, yjeH
